Organism: Mus musculus
Source: Gene Ontology annotations
Aspect: biological process
Evidence codes: IBA biological aspect of ancestor; IEA electronic annotation; IMP mutant phenotype

Genes annotated directly (4):
- Tcaf2 (TRPM8 channel-associated factor 2): involved in, IBA
- Tcaf3 (TRPM8 channel-associated factor 3): involved in, IBA
- Itgb1bp1 (integrin beta 1 binding protein 1): involved in, IEA
- Slc1a1 (solute carrier family 1 (neuronal/epithelial high affinity glutamate transporter, system Xag), member 1): acts upstream of or within, IMP (has input Gria1) PMID:24412196

Further genes annotated to more specific terms (36):
Myo1c, Vamp7, Arpc2, Kcnb1, Prnp, Grin2a, Mief2, Chp1, Ank3, Itgam, Actr3, Fyn, Tcaf1, C2cd5, Hpca, Cemip, Gdi1, Mtcl1, Pdzk1, Cib1, Hras, Usp17le, Kcne1, Cdk5, Stom,
Cdk5r1, Mief1, Ccl2, Pak1, Akt2, Inpp5k, Tent2, Erbb2, Dmtn, Cacnb3, Ogt

GO term: regulation of protein targeting to membrane
Any process that modulates the frequency, rate or extent of the process of directing proteins towards a membrane, usually using signals contained within the protein.
Identifier: GO:0090313
Parent terms: is a regulation of cellular localization; is a regulation of protein targeting
Regulates: regulates protein targeting to membrane
Child terms with annotated genes: positive regulation of protein targeting to membrane (30); negative regulation of protein targeting to membrane (7); regulation of protein targeting to vacuolar membrane (1)
